# Mitotic arrest phase fetal germ cell, Fetal gonad (part 2 of 2)

Organism: Homo sapiens
Source: CellMarker 2.0
Tissue: Fetal gonad
Condition: normal

Marker genes, continued:
- PARD3: single-cell sequencing (PMID 28457750)
- PENK: single-cell sequencing (PMID 28457750)
- MYOM1: single-cell sequencing (PMID 28457750)
- NEO1: single-cell sequencing (PMID 28457750)
- MFHAS1: single-cell sequencing (PMID 28457750)
- DMRTB1: single-cell sequencing (PMID 28457750)
- VPS13C: single-cell sequencing (PMID 28457750)
- SPAG6: single-cell sequencing (PMID 28457750)
- LEF1: single-cell sequencing (PMID 28457750)
- ALDH1A2: single-cell sequencing (PMID 28457750)
- SHISAL2B (shisa like 2B): reported as FAM159B; single-cell sequencing (PMID 28457750)
- GPC4: single-cell sequencing (PMID 28457750)
- FBXW5: single-cell sequencing (PMID 28457750)
- ARHGEF26: single-cell sequencing (PMID 28457750)
- USP9X: single-cell sequencing (PMID 28457750)
- TLE5: reported as AES; single-cell sequencing (PMID 28457750)
- POMC: single-cell sequencing (PMID 28457750)
- FRA10AC1: single-cell sequencing (PMID 28457750)
- DCAF12: single-cell sequencing (PMID 28457750)
- CNIH3: single-cell sequencing (PMID 28457750)
- NPW: single-cell sequencing (PMID 28457750)
- SWT1: single-cell sequencing (PMID 28457750)
- CXXC4: single-cell sequencing (PMID 28457750)
- PDCD6-DT: reported as HRAT5; single-cell sequencing (PMID 28457750)
- TSPYL6 (TSPY like 6): single-cell sequencing (PMID 28457750)
- MYG1: reported as C12orf10; single-cell sequencing (PMID 28457750)
- DCTN6: single-cell sequencing (PMID 28457750)
- HSPA4L: single-cell sequencing (PMID 28457750)
- SMARCA1: single-cell sequencing (PMID 28457750)
- PDK2: single-cell sequencing (PMID 28457750)
- KDM2A: single-cell sequencing (PMID 28457750)
- CTCFL (CCCTC-binding factor like): single-cell sequencing (PMID 28457750)
- ZMYM2: single-cell sequencing (PMID 28457750)
- STAG3: single-cell sequencing (PMID 28457750)
- ZNF25: single-cell sequencing (PMID 28457750)
- ATG4B: single-cell sequencing (PMID 28457750)
- TMSB15B: single-cell sequencing (PMID 28457750)
- LSM6: single-cell sequencing (PMID 28457750)
- POLR3GL (RNA polymerase III subunit GL): single-cell sequencing (PMID 28457750)
- C5orf58: single-cell sequencing (PMID 28457750)
- PLK2: single-cell sequencing (PMID 28457750)
- NMB: single-cell sequencing (PMID 28457750)
- MCRIP1: reported as FAM195B; single-cell sequencing (PMID 28457750)
- SBNO1: single-cell sequencing (PMID 28457750)
- TCF7: single-cell sequencing (PMID 28457750)
- TUBA3E: single-cell sequencing (PMID 28457750)
- ABCC1: single-cell sequencing (PMID 28457750)
- BOK (BCL2 family apoptosis regulator BOK): single-cell sequencing (PMID 28457750)
- MAGEC1: single-cell sequencing (PMID 28457750)
- CAPRIN2: single-cell sequencing (PMID 28457750)
- SCAMP2: single-cell sequencing (PMID 28457750)
- TAF4B: single-cell sequencing (PMID 28457750)
- RPL10L: single-cell sequencing (PMID 28457750)
- UBLCP1: single-cell sequencing (PMID 28457750)
- TSC22D1: single-cell sequencing (PMID 28457750)
- USE1 (unconventional SNARE in the ER 1): single-cell sequencing (PMID 28457750)
- POLE4: single-cell sequencing (PMID 28457750)
- MAP7D3: single-cell sequencing (PMID 28457750)
- PABPC4: single-cell sequencing (PMID 28457750)
- GARRE1: reported as KIAA0355; single-cell sequencing (PMID 28457750)
- HERC1: single-cell sequencing (PMID 28457750)
- TUBA3C: single-cell sequencing (PMID 28457750)
- CCNJL: single-cell sequencing (PMID 28457750)
- COG6: single-cell sequencing (PMID 28457750)
- TRAF3: single-cell sequencing (PMID 28457750)
- MALAT1: single-cell sequencing (PMID 28457750)
- NEDD4L: single-cell sequencing (PMID 28457750)
- ETFA: single-cell sequencing (PMID 28457750)
- PAGE5: single-cell sequencing (PMID 28457750)
- THYN1: single-cell sequencing (PMID 28457750)
- DPEP3: single-cell sequencing (PMID 28457750)
- STIM2: single-cell sequencing (PMID 28457750)
- FCHO1: single-cell sequencing (PMID 28457750)
- GCNA: reported as ACRC; single-cell sequencing (PMID 28457750)
- MED15P9: single-cell sequencing (PMID 28457750)
- LRRC27: single-cell sequencing (PMID 28457750)
- KLF5 (KLF transcription factor 5): single-cell sequencing (PMID 28457750)
- NR2F1-AS1: single-cell sequencing (PMID 28457750)
- HENMT1: single-cell sequencing (PMID 28457750)
- POLR2A: single-cell sequencing (PMID 28457750)
- L3MBTL3: single-cell sequencing (PMID 28457750)
- DYRK4 (dual specificity tyrosine phosphorylation regulated kinase 4): single-cell sequencing (PMID 28457750)
- TOM1L2: single-cell sequencing (PMID 28457750)
- TSPAN15: single-cell sequencing (PMID 28457750)
- MAGEC2: single-cell sequencing (PMID 28457750)
- ZNF827: single-cell sequencing (PMID 28457750)
- SH3GL2: single-cell sequencing (PMID 28457750)
- CTSH: single-cell sequencing (PMID 28457750)
- NFKB1: single-cell sequencing (PMID 28457750)
- SDAD1: single-cell sequencing (PMID 28457750)
- CLU: single-cell sequencing (PMID 28457750)
- AREG (amphiregulin): single-cell sequencing (PMID 28457750)
- DLK1 (delta like non-canonical Notch ligand 1): single-cell sequencing (PMID 28457750)
- COTL1: single-cell sequencing (PMID 28457750)
- PRKAG2: single-cell sequencing (PMID 28457750)
- BICC1: single-cell sequencing (PMID 28457750)
- GBP5: single-cell sequencing (PMID 28457750)
- RBFOX3: single-cell sequencing (PMID 28457750)
- CBR1: single-cell sequencing (PMID 28457750)
- ZBTB11: single-cell sequencing (PMID 28457750)
- MAGEA6: single-cell sequencing (PMID 28457750)
- MED13L: single-cell sequencing (PMID 28457750)
- VCX2: single-cell sequencing (PMID 28457750)
- DPPA2: single-cell sequencing (PMID 28457750)
- COPS7B: single-cell sequencing (PMID 28457750)
- SPOCD1: single-cell sequencing (PMID 28457750)
- NT5M: single-cell sequencing (PMID 28457750)
- DLX5: single-cell sequencing (PMID 28457750)
- IFT88: single-cell sequencing (PMID 28457750)
- KLF10: single-cell sequencing (PMID 28457750)
- LMO7: single-cell sequencing (PMID 28457750)
- TBX3: single-cell sequencing (PMID 28457750)
- AGBL5 (AGBL carboxypeptidase 5): single-cell sequencing (PMID 28457750)
- BFSP1: single-cell sequencing (PMID 28457750)
- KYNU: single-cell sequencing (PMID 28457750)
- CYLD: single-cell sequencing (PMID 28457750)
- UTP4: reported as CIRH1A; single-cell sequencing (PMID 28457750)
- TRIM36: single-cell sequencing (PMID 28457750)
- NOC4L (nucleolar complex associated 4 homolog): single-cell sequencing (PMID 28457750)
- SPATS2L: single-cell sequencing (PMID 28457750)
- YPEL5: single-cell sequencing (PMID 28457750)
- HSPB1: single-cell sequencing (PMID 28457750)
- PDCD4: single-cell sequencing (PMID 28457750)
- CHCHD6: single-cell sequencing (PMID 28457750)
- CFL2: single-cell sequencing (PMID 28457750)
- FMR1: single-cell sequencing (PMID 28457750)
- CACNB4: single-cell sequencing (PMID 28457750)
- FAR2P1: single-cell sequencing (PMID 28457750)
- ASPH: single-cell sequencing (PMID 28457750)
- AREL1: single-cell sequencing (PMID 28457750)
- NBPF8: single-cell sequencing (PMID 28457750)
- AKT3: single-cell sequencing (PMID 28457750)
- TFDP3: single-cell sequencing (PMID 28457750)
- IFT46: single-cell sequencing (PMID 28457750)
- PRR5: single-cell sequencing (PMID 28457750)
- FBRS: single-cell sequencing (PMID 28457750)
- EFNA5: single-cell sequencing (PMID 28457750)
- PRSS36: single-cell sequencing (PMID 28457750)
- TUBGCP3: single-cell sequencing (PMID 28457750)
- STK32B: single-cell sequencing (PMID 28457750)
- DHX35: single-cell sequencing (PMID 28457750)
- USP2: single-cell sequencing (PMID 28457750)
- C1orf146: single-cell sequencing (PMID 28457750)
- MBNL1: single-cell sequencing (PMID 28457750)
- FARP1: single-cell sequencing (PMID 28457750)
- GAGE2A (G antigen 2A): single-cell sequencing (PMID 28457750)
- KLHL35: single-cell sequencing (PMID 28457750)
- CFAP221 (cilia and flagella associated protein 221): single-cell sequencing (PMID 28457750)
- REV3L: single-cell sequencing (PMID 28457750)
- CCNO: single-cell sequencing (PMID 28457750)
- NUDT14: single-cell sequencing (PMID 28457750)
- TSACC: single-cell sequencing (PMID 28457750)
- CNTRL (centriolin): single-cell sequencing (PMID 28457750)
- CFAP68: single-cell sequencing (PMID 28457750)
- NUTM1 (NUT midline carcinoma family member 1): single-cell sequencing (PMID 28457750)
- CA8: single-cell sequencing (PMID 28457750)
- RALY: single-cell sequencing (PMID 28457750)
- CXCL9: single-cell sequencing (PMID 28457750)
- BAZ1A: single-cell sequencing (PMID 28457750)
- STX8: single-cell sequencing (PMID 28457750)
- CDC16: single-cell sequencing (PMID 28457750)
- ARHGEF33: single-cell sequencing (PMID 28457750)
- GPS2: single-cell sequencing (PMID 28457750)
- LRRC34: single-cell sequencing (PMID 28457750)
- BBX: single-cell sequencing (PMID 28457750)
- SYCE3: single-cell sequencing (PMID 28457750)
- CHORDC1: single-cell sequencing (PMID 28457750)
- ANXA2: single-cell sequencing (PMID 28457750)
- MAPRE3: single-cell sequencing (PMID 28457750)
- RAD9B: single-cell sequencing (PMID 28457750)
- INCA1: single-cell sequencing (PMID 28457750)
- C9orf43: single-cell sequencing (PMID 28457750)
- FOXP1: single-cell sequencing (PMID 28457750)
- RBKS: single-cell sequencing (PMID 28457750)
- RBM44: single-cell sequencing (PMID 28457750)
- DECR1: single-cell sequencing (PMID 28457750)
- FBXO11: single-cell sequencing (PMID 28457750)
- PHLPP1 (PH domain and leucine rich repeat protein phosphatase 1): single-cell sequencing (PMID 28457750)
- ZNF592: single-cell sequencing (PMID 28457750)
- ZNF410: single-cell sequencing (PMID 28457750)
- ERICH1: single-cell sequencing (PMID 28457750)
- TRMT10A: single-cell sequencing (PMID 28457750)
- MRAS (muscle RAS oncogene homolog): single-cell sequencing (PMID 28457750)
- RHOB: single-cell sequencing (PMID 28457750)
- CREBRF: single-cell sequencing (PMID 28457750)
- GATA2: single-cell sequencing (PMID 28457750)
- GPBP1: single-cell sequencing (PMID 28457750)
- ACSS2: single-cell sequencing (PMID 28457750)
- TANK: single-cell sequencing (PMID 28457750)
- ANKRD20A4P: reported as ANKRD20A4; single-cell sequencing (PMID 28457750)
- HYLS1: single-cell sequencing (PMID 28457750)
- CMAS: single-cell sequencing (PMID 28457750)
- SPIN1: single-cell sequencing (PMID 28457750)
- ALKAL2: reported as FAM150B; single-cell sequencing (PMID 28457750)
- NICOL1 (NELL2 interacting cell ontogeny regulator 1): single-cell sequencing (PMID 28457750)
- MAN1A2: single-cell sequencing (PMID 28457750)
- TKTL1 (transketolase like 1): single-cell sequencing (PMID 28457750)
- ZNF236: single-cell sequencing (PMID 28457750)
- VWF: single-cell sequencing (PMID 28457750)
- FAM9B: single-cell sequencing (PMID 28457750)
- FOXJ2: single-cell sequencing (PMID 28457750)
- MOK: single-cell sequencing (PMID 28457750)
- LRIF1: single-cell sequencing (PMID 28457750)
- DDHD2: single-cell sequencing (PMID 28457750)
- NEIL2: single-cell sequencing (PMID 28457750)
- FAIM2: single-cell sequencing (PMID 28457750)
- PSMD14: single-cell sequencing (PMID 28457750)
- TAGLN2: single-cell sequencing (PMID 28457750)
- CCDC122: single-cell sequencing (PMID 28457750)
- RUNX1T1: single-cell sequencing (PMID 28457750)
- FOXP4 (forkhead box P4): single-cell sequencing (PMID 28457750)
- ERICH5: single-cell sequencing (PMID 28457750)
- PLEKHA3: single-cell sequencing (PMID 28457750)
- KRABD1: single-cell sequencing (PMID 28457750)
- FCMR: single-cell sequencing (PMID 28457750)
- TWIST1: single-cell sequencing (PMID 28457750)
- ANKRD31: single-cell sequencing (PMID 28457750)
- SIRPA: single-cell sequencing (PMID 28457750)
- SAGE1: single-cell sequencing (PMID 28457750)
- KDM1B: single-cell sequencing (PMID 28457750)
- CTHRC1: single-cell sequencing (PMID 28457750)
- GPR161: single-cell sequencing (PMID 28457750)
- CHD5: single-cell sequencing (PMID 28457750)
- SVBP (small vasohibin binding protein): reported as CCDC23; single-cell sequencing (PMID 28457750)
- HOXB6: single-cell sequencing (PMID 28457750)
- TENT4A: reported as PAPD7; single-cell sequencing (PMID 28457750)
- SHKBP1: single-cell sequencing (PMID 28457750)
- HAGLR: single-cell sequencing (PMID 28457750)
- KTN1: single-cell sequencing (PMID 28457750)
- SPRY2: single-cell sequencing (PMID 28457750)
- DYNC1LI1 (dynein cytoplasmic 1 light intermediate chain 1): single-cell sequencing (PMID 28457750)
- RICTOR: single-cell sequencing (PMID 28457750)
- CCDC178: single-cell sequencing (PMID 28457750)
- GABARAPL2: single-cell sequencing (PMID 28457750)
- DYRK1A: single-cell sequencing (PMID 28457750)
- PPIC: single-cell sequencing (PMID 28457750)
- SLC12A2 (solute carrier family 12 member 2): single-cell sequencing (PMID 28457750)
- CYRIA (CYFIP related Rac1 interactor A): reported as FAM49A; single-cell sequencing (PMID 28457750)
- SERPINF1: single-cell sequencing (PMID 28457750)
- RASAL2: single-cell sequencing (PMID 28457750)
- CASP7: single-cell sequencing (PMID 28457750)
- TOB1: single-cell sequencing (PMID 28457750)
- SLC30A3: single-cell sequencing (PMID 28457750)
- MXI1: single-cell sequencing (PMID 28457750)
- MORC1: single-cell sequencing (PMID 28457750)
- TBC1D4: single-cell sequencing (PMID 28457750)
- RASL11B: single-cell sequencing (PMID 28457750)
- HSF2BP: single-cell sequencing (PMID 28457750)
- DUSP4: single-cell sequencing (PMID 28457750)
- PHF1: single-cell sequencing (PMID 28457750)
- ECSIT: single-cell sequencing (PMID 28457750)
- ANO10: single-cell sequencing (PMID 28457750)
- INTS12: single-cell sequencing (PMID 28457750)
- FGF9: single-cell sequencing (PMID 28457750)
- UAP1: single-cell sequencing (PMID 28457750)
- TASOR2: reported as FAM208B; single-cell sequencing (PMID 28457750)
- DNAH12: single-cell sequencing (PMID 28457750)
- ZNF280B: single-cell sequencing (PMID 28457750)
- PRKAR1B: single-cell sequencing (PMID 28457750)
- USP11: single-cell sequencing (PMID 28457750)
- PIWIL2: single-cell sequencing (PMID 28457750)
- ECHDC1: single-cell sequencing (PMID 28457750)
- REEP2: single-cell sequencing (PMID 28457750)
- GOLGB1: single-cell sequencing (PMID 28457750)
- GNG12: single-cell sequencing (PMID 28457750)
- IQCE: single-cell sequencing (PMID 28457750)
- HOXD1 (homeobox D1): single-cell sequencing (PMID 28457750)
- UTS2B: single-cell sequencing (PMID 28457750)
- KAT6B: single-cell sequencing (PMID 28457750)
- MKNK2: single-cell sequencing (PMID 28457750)
- SLC35F2 (solute carrier family 35 member F2): single-cell sequencing (PMID 28457750)
- TP63: single-cell sequencing (PMID 28457750)
- TDRD6: single-cell sequencing (PMID 28457750)
- NAB1: single-cell sequencing (PMID 28457750)
- MAP7D2: single-cell sequencing (PMID 28457750)
- NDRG4: single-cell sequencing (PMID 28457750)
- KRT10-AS1 (KRT10 antisense RNA 1): reported as TMEM99; single-cell sequencing (PMID 28457750)
- IMPDH1: single-cell sequencing (PMID 28457750)
- TLE4: single-cell sequencing (PMID 28457750)
- C12orf57: single-cell sequencing (PMID 28457750)
- GNAI1: single-cell sequencing (PMID 28457750)
- CCDC88C: single-cell sequencing (PMID 28457750)
- ADAD2: single-cell sequencing (PMID 28457750)
- SSX2IP: single-cell sequencing (PMID 28457750)
- HOXB-AS3 (HOXB cluster antisense RNA 3): single-cell sequencing (PMID 28457750)
- BTBD6: single-cell sequencing (PMID 28457750)
- PGM5P2: single-cell sequencing (PMID 28457750)
- PPP3CA: single-cell sequencing (PMID 28457750)
- APPBP2 (amyloid beta precursor protein binding protein 2): single-cell sequencing (PMID 28457750)
- APBA2 (amyloid beta precursor protein binding family A member 2): single-cell sequencing (PMID 28457750)
- PTPRM: single-cell sequencing (PMID 28457750)
- CDKL3: single-cell sequencing (PMID 28457750)
- MRGBP (MRG domain binding protein): single-cell sequencing (PMID 28457750)
- B4GALT2: single-cell sequencing (PMID 28457750)
- PGF: single-cell sequencing (PMID 28457750)
- CHD3: single-cell sequencing (PMID 28457750)
- HTATIP2: single-cell sequencing (PMID 28457750)
- LCA5: single-cell sequencing (PMID 28457750)
- CFAP92: reported as KIAA1257; single-cell sequencing (PMID 28457750)
- AFF3: single-cell sequencing (PMID 28457750)
- DDX4: single-cell sequencing (PMID 28457750)
- RAB38: single-cell sequencing (PMID 28457750)
- TEAD1: single-cell sequencing (PMID 28457750)
- GABRR1: single-cell sequencing (PMID 28457750)
- EPHX2: single-cell sequencing (PMID 28457750)
- RIT1: single-cell sequencing (PMID 28457750)
- ANKRD27: single-cell sequencing (PMID 28457750)
- ASZ1: single-cell sequencing (PMID 28457750)
- TFDP2: single-cell sequencing (PMID 28457750)
- HDAC5: single-cell sequencing (PMID 28457750)
- AP3D1: single-cell sequencing (PMID 28457750)
- SEP7: single-cell sequencing (PMID 28457750)
- MGAT4A: single-cell sequencing (PMID 28457750)
- HEIH: single-cell sequencing (PMID 28457750)
- DDX11L5: single-cell sequencing (PMID 28457750)
- FKBP8: single-cell sequencing (PMID 28457750)
- MAP3K11: single-cell sequencing (PMID 28457750)
- CFAP97: single-cell sequencing (PMID 28457750)
- SLC25A1: single-cell sequencing (PMID 28457750)
- CSMD3: single-cell sequencing (PMID 28457750)
- MTX2 (metaxin 2): single-cell sequencing (PMID 28457750)
- DUSP6 (dual specificity phosphatase 6): single-cell sequencing (PMID 28457750)
- TMEM42: single-cell sequencing (PMID 28457750)
- NBPF1: single-cell sequencing (PMID 28457750)
- WHRN: reported as DFNB31; single-cell sequencing (PMID 28457750)
- CDK17: single-cell sequencing (PMID 28457750)
- NAA60 (N-alpha-acetyltransferase 60, NatF catalytic subunit): single-cell sequencing (PMID 28457750)
- GMDS: single-cell sequencing (PMID 28457750)
- CCDC106: single-cell sequencing (PMID 28457750)
- PITPNA: single-cell sequencing (PMID 28457750)
- HCFC1R1: single-cell sequencing (PMID 28457750)
- ZFAND2A: single-cell sequencing (PMID 28457750)
- RALGPS2: single-cell sequencing (PMID 28457750)
- DCTN4 (dynactin subunit 4): single-cell sequencing (PMID 28457750)
- ROBO1: single-cell sequencing (PMID 28457750)
- SERTAD4-AS1: single-cell sequencing (PMID 28457750)
- B4GALT3: single-cell sequencing (PMID 28457750)
- DCAF4L1: single-cell sequencing (PMID 28457750)
- NXT2: single-cell sequencing (PMID 28457750)
- ZNF267: single-cell sequencing (PMID 28457750)
- TBC1D12: single-cell sequencing (PMID 28457750)
- HLA-A: single-cell sequencing (PMID 28457750)
- CSNK1G3: single-cell sequencing (PMID 28457750)
- MYT1L: single-cell sequencing (PMID 28457750)
- PKN1: single-cell sequencing (PMID 28457750)
- GLCCI1: single-cell sequencing (PMID 28457750)
- ASAP1: single-cell sequencing (PMID 28457750)
- DOCK8: single-cell sequencing (PMID 28457750)
- PELI1: single-cell sequencing (PMID 28457750)
- ZMYND11: single-cell sequencing (PMID 28457750)
- BEND4: single-cell sequencing (PMID 28457750)
- ACTL8: single-cell sequencing (PMID 28457750)
- NRBF2: single-cell sequencing (PMID 28457750)
- B3GALNT1: single-cell sequencing (PMID 28457750)
- TMEM80: single-cell sequencing (PMID 28457750)
- DNAH3: single-cell sequencing (PMID 28457750)
- COL9A1: single-cell sequencing (PMID 28457750)
- KCNQ2: single-cell sequencing (PMID 28457750)
- MAP6: single-cell sequencing (PMID 28457750)
- FBXW7 (F-box and WD repeat domain containing 7): single-cell sequencing (PMID 28457750)
- ATP6V0C: single-cell sequencing (PMID 28457750)
- FUCA2: single-cell sequencing (PMID 28457750)
- LRRFIP2: single-cell sequencing (PMID 28457750)
- ZUP1: reported as ZUFSP; single-cell sequencing (PMID 28457750)
- ABLIM1: single-cell sequencing (PMID 28457750)
- DBX2: single-cell sequencing (PMID 28457750)
- USO1: single-cell sequencing (PMID 28457750)
- ZGLP1: single-cell sequencing (PMID 28457750)
- EPB41L5: single-cell sequencing (PMID 28457750)
- ANKRD42: single-cell sequencing (PMID 28457750)
- BIRC2 (baculoviral IAP repeat containing 2): single-cell sequencing (PMID 28457750)
- SYCP2: single-cell sequencing (PMID 28457750)
- NMU: single-cell sequencing (PMID 28457750)
- SLC22A20P: reported as SLC22A20; single-cell sequencing (PMID 28457750)
- B4GALT6: single-cell sequencing (PMID 28457750)
- BANK1: single-cell sequencing (PMID 28457750)
- RFPL4B: single-cell sequencing (PMID 28457750)
- BZW1: single-cell sequencing (PMID 28457750)
- SGCG: single-cell sequencing (PMID 28457750)
- KIAA2012: single-cell sequencing (PMID 28457750)
- TCF4: single-cell sequencing (PMID 28457750)
- SDC1 (syndecan 1): single-cell sequencing (PMID 28457750)
- USP31: single-cell sequencing (PMID 28457750)
- ISL1: single-cell sequencing (PMID 28457750)
- IRF2BP2: single-cell sequencing (PMID 28457750)
- MAEL: single-cell sequencing (PMID 28457750)
- FST (follistatin): single-cell sequencing (PMID 28457750)
- C19orf38: single-cell sequencing (PMID 28457750)
- ASNS: single-cell sequencing (PMID 28457750)
- REC114: single-cell sequencing (PMID 28457750)
- WASF1: single-cell sequencing (PMID 28457750)
- IDH3A: single-cell sequencing (PMID 28457750)
- PAQR3: single-cell sequencing (PMID 28457750)
- SPART: reported as SPG20; single-cell sequencing (PMID 28457750)
- PIK3C3: single-cell sequencing (PMID 28457750)
- LRRIQ1: single-cell sequencing (PMID 28457750)
- MAGEA3: single-cell sequencing (PMID 28457750)
- SIAH2: single-cell sequencing (PMID 28457750)
- SMAD1: single-cell sequencing (PMID 28457750)
- FBXO47: single-cell sequencing (PMID 28457750)
- RFPL3: single-cell sequencing (PMID 28457750)
- RAB41: single-cell sequencing (PMID 28457750)
- C11orf65: single-cell sequencing (PMID 28457750)
- NT5DC2: single-cell sequencing (PMID 28457750)
- PIK3R3: single-cell sequencing (PMID 28457750)
- SHOX2: single-cell sequencing (PMID 28457750)
- PPP1R9A: single-cell sequencing (PMID 28457750)
- ZNF667-AS1: single-cell sequencing (PMID 28457750)
- ETV6: single-cell sequencing (PMID 28457750)
- TP53TG3D: single-cell sequencing (PMID 28457750)
- MPDZ: single-cell sequencing (PMID 28457750)
- TBC1D22B: single-cell sequencing (PMID 28457750)
- MIDEAS (mitotic deacetylase associated SANT domain protein): reported as ELMSAN1; single-cell sequencing (PMID 28457750)
- RASEF: single-cell sequencing (PMID 28457750)
- PLEKHA5: single-cell sequencing (PMID 28457750)
- MYCBP2: single-cell sequencing (PMID 28457750)
- TMEM216 (transmembrane protein 216): single-cell sequencing (PMID 28457750)
- ELOVL4: single-cell sequencing (PMID 28457750)
- GYG1: single-cell sequencing (PMID 28457750)
- ZNF518A: single-cell sequencing (PMID 28457750)
- CAMSAP1: single-cell sequencing (PMID 28457750)
- MAR10: single-cell sequencing (PMID 28457750)
- FOXR1: single-cell sequencing (PMID 28457750)
- SRSF12: single-cell sequencing (PMID 28457750)
- CACFD1: single-cell sequencing (PMID 28457750)
- CIC: single-cell sequencing (PMID 28457750)
- XPNPEP1: single-cell sequencing (PMID 28457750)
- ZFR2: single-cell sequencing (PMID 28457750)
- CNOT6L: single-cell sequencing (PMID 28457750)
- DNAJB1: single-cell sequencing (PMID 28457750)
- EGR2: single-cell sequencing (PMID 28457750)
- PDZRN3: single-cell sequencing (PMID 28457750)
- RIPOR1: reported as FAM65A; single-cell sequencing (PMID 28457750)
- CCDC186: single-cell sequencing (PMID 28457750)
- LHX6: single-cell sequencing (PMID 28457750)
- DENND5A: single-cell sequencing (PMID 28457750)
- LPGAT1: single-cell sequencing (PMID 28457750)
- MAP2: single-cell sequencing (PMID 28457750)
- WASF3: single-cell sequencing (PMID 28457750)
- UBE2E2: single-cell sequencing (PMID 28457750)
- PELI2: single-cell sequencing (PMID 28457750)
- MINDY3: reported as FAM188A; single-cell sequencing (PMID 28457750)
- FBXO7: single-cell sequencing (PMID 28457750)
- GOLGA1 (golgin A1): single-cell sequencing (PMID 28457750)
- STK4-DT: reported as STK4-AS1; single-cell sequencing (PMID 28457750)
- TCP11: single-cell sequencing (PMID 28457750)
- RNF216P1: single-cell sequencing (PMID 28457750)
- SNAPC2: single-cell sequencing (PMID 28457750)
- RPL22L1: single-cell sequencing (PMID 28457750)
- PPP2R5D: single-cell sequencing (PMID 28457750)
- RTKN2: single-cell sequencing (PMID 28457750)
- CCDC73: single-cell sequencing (PMID 28457750)
- ADA: single-cell sequencing (PMID 28457750)
- CD55: single-cell sequencing (PMID 28457750)
- TOPAZ1: single-cell sequencing (PMID 28457750)
- SYNJ1: single-cell sequencing (PMID 28457750)
- BAIAP2: single-cell sequencing (PMID 28457750)
- WIPF3: single-cell sequencing (PMID 28457750)
- RYK (receptor like tyrosine kinase): single-cell sequencing (PMID 28457750)
- ZFP36L1: single-cell sequencing (PMID 28457750)
- VPS26A: single-cell sequencing (PMID 28457750)
- EPS8: single-cell sequencing (PMID 28457750)
- THAP1: single-cell sequencing (PMID 28457750)
- NBPF10: single-cell sequencing (PMID 28457750)
- RBP4: single-cell sequencing (PMID 28457750)
- PSMA8: single-cell sequencing (PMID 28457750)
- SSBP2: single-cell sequencing (PMID 28457750)
- STK17B: single-cell sequencing (PMID 28457750)
- CHN1: single-cell sequencing (PMID 28457750)
- HSF2: single-cell sequencing (PMID 28457750)
- ZNF516: single-cell sequencing (PMID 28457750)
- SPCS1: single-cell sequencing (PMID 28457750)
- JPH1: single-cell sequencing (PMID 28457750)
- ITPRID2: reported as SSFA2; single-cell sequencing (PMID 28457750)
- COX8C: single-cell sequencing (PMID 28457750)
- TOP1MT: single-cell sequencing (PMID 28457750)
- CMTM7 (CKLF like MARVEL transmembrane domain containing 7): single-cell sequencing (PMID 28457750)
- SMC1B: single-cell sequencing (PMID 28457750)
- SIK3: single-cell sequencing (PMID 28457750)
- HEY2: single-cell sequencing (PMID 28457750)
- SPTAN1: single-cell sequencing (PMID 28457750)
- LACC1: single-cell sequencing (PMID 28457750)
- ADGRG6: single-cell sequencing (PMID 28457750)
- ZCCHC14 (zinc finger CCHC-type containing 14): single-cell sequencing (PMID 28457750)
- CLEC4C: single-cell sequencing (PMID 28457750)
- EIF1B: single-cell sequencing (PMID 28457750)
- C19orf84: single-cell sequencing (PMID 28457750)
- UBXN6: single-cell sequencing (PMID 28457750)
- MRPS6: single-cell sequencing (PMID 28457750)
- ACTMAP: single-cell sequencing (PMID 28457750)
- MAP3K20-AS1: reported as MLK7-AS1; single-cell sequencing (PMID 28457750)
- STARD10: single-cell sequencing (PMID 28457750)
- KLF6: single-cell sequencing (PMID 28457750)
- TENT5A: reported as FAM46A; single-cell sequencing (PMID 28457750)
- TCF7L2: single-cell sequencing (PMID 28457750)
- CCDC144NL-AS1 (CCDC144NL antisense RNA 1): single-cell sequencing (PMID 28457750)
- LRRC42: single-cell sequencing (PMID 28457750)
- HEY1: single-cell sequencing (PMID 28457750)
- ACVR2A: single-cell sequencing (PMID 28457750)
- BCL11A: single-cell sequencing (PMID 28457750)
- KRT25: single-cell sequencing (PMID 28457750)
- NKIRAS1: single-cell sequencing (PMID 28457750)

Cell Ontology: CL:0000586
Papers: Single-Cell RNA-Seq Analysis Maps Development of Human Germline Cells and Gonadal Niche Interactions. Cell stem cell 2017 (PMID 28457750)
